Disease: platelet-type bleeding disorder 17
Species: Homo sapiens
Database: Rat Genome Database disease ontology annotations
Description: A blood platelet disease characterized by autosomal dominant inheritance of increased bleeding tendency, gray platelets, thrombocytopenia, thrombasthenia, abnormal megakaryocytes, decreased or absent alpha-granules in platelets, and myelofibrosis that has material basis in heterozygous mutation in the GFI1B gene on chromosome 9q34.
Identifier: DOID:0111049
Synonyms: BDPLT17; GFI1B-RELATED CONDITION; hereditary thrombasthenia-thrombocytopenia
Parent terms: is a autosomal dominant disease; is a thrombocytopenia; is a blood platelet disease; is a Inherited Blood Coagulation Disease
Evidence codes: EXP inferred from experiment; IAGP association of genotype and phenotype

Genes annotated directly (1):
- GFI1B (growth factor independent 1B transcriptional repressor): EXP from CTD; IAGP from ClinVar; IAGP from OMIM; 4 more
